Micrographia
Homo sapiens, Harmonizome dataset DisGeNET Gene-Phenotype Associations

Link: https://www.disgenet.org/browser/0/1/0/C0240341
Set type: phenotype
Association: gene-phenotype associations curated from genetic association studies
Measurement: genetic association by data aggregation from genome-wide association and other genetic association studies

Genes (13):
FTL, TBP, ATXN2, SNCA, ADH1C, GBA1, MAPT, SLC20A2, PDGFB, NR4A2, GLUD2, PDGFRB, SNCAIP
